protein binding (part 43 of 61)
Homo sapiens, Gene Ontology annotations

Binding to a protein.

Identifier: GO:0005515
Synonyms: protein amino acid binding
Parent terms: is a binding
Child terms with annotated genes: SNARE binding (98); opsonin binding (21); complement binding (25); farnesylated protein binding (1); G-protein alpha-subunit binding (31); fibronectin binding (29); p53 binding (71); opsin binding (5); dystroglycan binding (12); signaling receptor binding (1356); calmodulin binding (123); lamin binding (17); profilin binding (12); beta-catenin binding (105); cytoskeletal protein binding (962); transcription factor binding (592); Wnt-protein binding (31); growth factor binding (128); enzyme binding (2112); protein domain specific binding (603); cytokine binding (142); clathrin binding (47); cyclin binding (32); hemoglobin binding (9); GTP-dependent protein binding (24); beta-2-microglobulin binding (11); kininogen binding (2); heat shock protein binding (133); translation initiation factor binding (33); G-protein beta-subunit binding (24); G-protein gamma-subunit binding (2); haptoglobin binding (2); ubiquitin-like protein binding (112); copper-dependent protein binding (2); GTPase activating protein binding (12); apolipoprotein binding (18); very-low-density lipoprotein particle binding (5); inhibin binding (4); nodal binding (6); co-receptor binding (13); histone binding (172); identical protein binding (2226); X11-like protein binding (1); ATP-dependent protein binding (7); SMC family protein binding (1); laminin binding (25); proteoglycan binding (40); angiostatin binding (4); phosphatidylinositol 3-kinase binding (27); insulin binding (5); insulin receptor substrate binding (13); transmembrane transporter binding (148); S100 protein binding (14); alpha-catenin binding (11); gamma-catenin binding (12); dynein light chain binding (9); dynein heavy chain binding (14); dynein intermediate chain binding (37); TRAIL binding (5); SMAD binding (79)
Aspect: molecular function
Further genes annotated only to more specific terms: 1014
Evidence codes: IDA direct assay; IMP mutant phenotype; IPI physical interaction; ISS sequence or structural similarity; TAS traceable author statement

Genes annotated directly, continued:
- ZNF664: enables, IPI with GADD45G PMID:32296183; IPI with CIB3 PMID:32296183; IPI with CABP5 PMID:32296183; IPI with NOAZFP PMID:32296183
- DYNC1H1: enables, IPI with YWHAZ PMID:15161933; IPI with DISC1 PMID:17043677; IPI with HTT PMID:17500595; IPI with HTT PMID:17548833; 52 more
- CASP6: enables, IPI with MAPT PMID:12888622; IPI with SATB1 PMID:18408014; IPI with CASP3 PMID:18723680; IPI with CASP3 PMID:25241761; 198 more
- TEF: enables, IPI with MRPL28 PMID:25416956; IPI with DNM2 PMID:32814053; IPI with NFE2L2 PMID:32911434
- STX16: enables, IPI with GCC2 PMID:18195106; IPI with VAMP5 PMID:25416956; IPI with MEOX2 PMID:25416956; IPI with STX4 PMID:25416956; 16 more
- MAP1LC3C (microtubule associated protein 1 light chain 3 gamma): enables, IPI with SQSTM1 PMID:19250911; IPI with NBR1 PMID:19250911; IPI with IPO5 PMID:20562859; IPI with TECPR2 PMID:20562859; 60 more
- LIN7B: enables, IPI with ABCA1 PMID:16192269; IPI with CASK PMID:32296183; IPI with PSMB1 PMID:32296183; IPI with MPP3 PMID:32296183; 24 more
- NOTCH3: enables, IPI with DLL1 PMID:11006133; IPI with JAG1 PMID:11006133; IPI with MAML1 PMID:11101851; IPI with PSMA1 PMID:17292860; 2 more
- RFESD: enables, IPI with HBQ1 PMID:25416956; IPI with HBQ1 PMID:31515488; IPI with HBQ1 PMID:32296183
- SLC38A11: enables, IPI with UniProtKB:A5PKU2 PMID:32296183
- RILPL2: enables, IPI with RAB8A PMID:29125462; IPI with RAB10 PMID:29125462; IPI with RAB8A PMID:32017888; IPI with RAB10 PMID:32017888
- SMARCAL1: enables, IPI with RPA2 PMID:19793862; IPI with RPA2 PMID:19793863; IPI with RPA2 PMID:24126761; IPI with RPA2 PMID:24910198; 1 more
- AK2: enables, IPI with UniProtKB:A0A6Q8PF08 PMID:32814053; IPI with VIM PMID:32814053; IPI with PECAM1 PMID:32814053; IPI with PRKACA PMID:32814053; 4 more
- MORC2: enables, IPI with MORC1 PMID:28514442; IPI with MPHOSPH8, TASOR PMID:28581500; IPI with MORC1 PMID:33961781
- FAT1: enables, IPI with ENAH PMID:16979624; IPI with UniProtKB:Q99JP6 PMID:16979624; IPI with HOMER3 PMID:16979624; IPI with ATN1 PMID:19131340; 20 more
- C2: enables, IPI with CREB3 PMID:25910212; IPI with C1S PMID:28742139; IPI with MUC1 PMID:32296183; IPI with STOM PMID:32296183; 6 more
- SPOCK1: enables, IPI with CREB3L1 PMID:32296183; IPI with BCL2L13 PMID:32296183
- TMEM163: enables, IPI with MCOLN1 (occurs in cerebral cortex) PMID:25130899; IPI with MCOLN1 PMID:25130899; IPI with SLC30A4 PMID:36204728; IPI with SLC30A3 PMID:36204728; 2 more
- ZFP36: enables, IPI with UniProtKB:P14079 PMID:14679154; IPI with NUP214 PMID:14766228; IPI with EXOSC2, DCP1A PMID:15687258; IPI with DCP2 PMID:15687258; 33 more
- HAUS6: enables, IPI with HAUS5 PMID:19369198; IPI with HAUS3 PMID:19369198; IPI with NEDD1 PMID:19369198; IPI with HAUS1 PMID:19369198; 23 more
- CDKL3: enables, IPI with ZBTB14 PMID:25416956; IPI with TRIM27 PMID:25416956; IPI with FXR2 PMID:25416956; IPI with KRTAP10-9 PMID:25416956; 29 more
- AGTR1: enables, IPI with AGT PMID:1378723; IPI with ARRB2 PMID:15611106; IPI with ARRB1 PMID:15611106; IPI with UniProtKB:P41495 PMID:19023134; 10 more
- G0S2: enables, IPI with BCL2 PMID:19706769; IPI with BCL2L1 PMID:32296183; IPI with BCL2L2 PMID:32296183
- UBE2W: enables, IPI with RNF5 PMID:19549727; IPI with MARCHF5 PMID:19549727; IPI with PSTPIP1 PMID:21516116; IPI with PSTPIP1 PMID:25416956; 6 more
- ZP2: enables, IPI with ACR PMID:15950651; IPI with GAPDH PMID:23355646; IPI with ENO1 PMID:23355646; IPI with PKM PMID:23355646; 3 more
- ALDH1L1: enables, IPI with ALDH1L2 PMID:28514442; IPI with APPBP2 PMID:32296183; IPI with ALDH1L2 PMID:33961781
- RAB37: enables, IPI with MAL2 PMID:25416956; IPI with UniProtKB:Q9R0X5 PMID:38536817
- TMEM33: enables, IPI with MTNR1A PMID:17215244; IPI with RTN2, ARL6IP1, RTN1 PMID:25612671; IPI with UniProtKB:Q9ES97-3 PMID:25612671; IPI with EIF2AK3 PMID:26268696; 3 more
- APOL1: enables, IPI with UniProtKB:Q26807 PMID:12621437; IPI with FAM20C PMID:22582013; IPI with CDC23 PMID:25416956
- SEMG1: enables, IPI with EPPIN PMID:15590901; IPI with EPPIN PMID:19889947; IPI with TET2 PMID:28514442; IPI with COLGALT2 PMID:28514442; 6 more
- EFNB2: enables, IPI with NCK2 PMID:12606549; IPI with NCK2 PMID:15764601; IPI with UniProtKB:O89343 PMID:18488039; IPI with UniProtKB:Q9IH62 PMID:18488039; 33 more
- HNRNPLL: enables, IPI with HNRNPL PMID:18669861; IPI with MDFI PMID:21516116; IPI with DAB1 PMID:25416956; IPI with HNRNPK PMID:25416956; 21 more
- IKBIP: enables, IPI with IKBKB PMID:15389287; IPI with MYOG PMID:25416956; IPI with KRT15 PMID:25416956; IPI with NUP62 PMID:25416956; 16 more
- AP4E1: enables, IPI with TEPSIN PMID:26496610; IPI with TEPSIN PMID:26542808; IPI with TEPSIN PMID:32073997; IPI with TEPSIN PMID:33961781
- IL17RD: enables, IPI with RRN3 PMID:33961781; IPI with RRN3 PMID:34819669
- SNX10: enables, IPI with ARL6IP1 PMID:25416956; IPI with YIF1A PMID:32296183; IPI with ARL6IP1 PMID:32296183; IPI with RABAC1 PMID:32296183; 5 more
- C9: enables, IPI with APOE PMID:28514442; IPI with SOD1 PMID:32814053; IPI with APOE PMID:33961781
- RUVBL2: enables, IPI with RUVBL1 PMID:10966108; IPI with RUVBL1 PMID:11080158; IPI with DPCD PMID:16189514; IPI with RUVBL1 PMID:16230350; 44 more
- COCH (cochlin): enables, IPI with ANXA2 PMID:21886777; IPI with WFS1 PMID:32814053
- SMOC1: enables, IPI with UniProtKB:P09022 PMID:23088713; IPI with TCF4 PMID:25416956; IPI with KRTAP10-8 PMID:25416956; IPI with NOTCH2NLA PMID:25416956; 5 more
- XPNPEP3: enables, IPI with TNFRSF1B PMID:14743216; IPI with TNFRSF1B PMID:25609706; IPI with TRAF2 PMID:25609706; IPI with TNFRSF1B PMID:33961781; 1 more
- ANXA11: enables, IPI with PDCD6 PMID:12445460; IPI with KIF23 PMID:15197175; IPI with PDCD6 PMID:18256029; IPI with PDCD6 PMID:25910212; 13 more
- NPW: enables, IPI with NPBWR1 PMID:12401809; IPI with NPBWR2 PMID:12401809
- GSTA4: enables, IPI with GSTA2 PMID:25416956; IPI with CIMIP5 PMID:25416956; IPI with GSTA2 PMID:25910212; IPI with GSTA2 PMID:28514442; 7 more
- CHMP2B: enables, IPI with CHMP3 PMID:16730941; IPI with UniProtKB:Q9D8B3 PMID:17683935; IPI with VPS4B PMID:17928862; IPI with TERF2IP PMID:21044950; 6 more
- EVL: enables, IPI with SEMA6A PMID:10993894; IPI with SPTAN1 PMID:16336193; IPI with HTT PMID:23275563; IPI with ZDHHC17 PMID:24705354; 14 more
- SELENBP1: enables, IPI with TRIP13 PMID:16189514; IPI with USP33 (occurs in cytoplasm) PMID:19118533; IPI with TRIP13 PMID:29892012; IPI with TRIP13 PMID:31515488; 3 more
- NTHL1: enables, IPI with PCNA PMID:15358233; IPI with ERCC5 PMID:15358233; IPI with ERCC5 PMID:9927729
- C1orf174: enables, IPI with TERF2IP PMID:21044950; IPI with IKZF1 PMID:25416956; IPI with PDIK1L PMID:25416956; IPI with PDIK1L PMID:28514442; 7 more
- TMC6: enables, IPI with UniProtKB:P06927 PMID:18158319; IPI with TMC8 PMID:18158319; IPI with SLC30A1 PMID:18158319; IPI with CIB1 PMID:30068544; 6 more
- WWP2: enables, IPI with RNF11 PMID:15231748; IPI with CPSF6 PMID:16189514; IPI with PDLIM7 PMID:16189514; IPI with SMAD3 PMID:18729074; 99 more
- UPK1A: enables, IPI with UniProtKB:P08191 PMID:28228557; IPI with SFTPD PMID:28228557
- VPS26A: enables, IPI with VPS35 PMID:11102511; IPI with VPS35 (occurs in endosome; occurs in retromer complex) PMID:11102511; IPI with VPS29 PMID:11102511; IPI with VPS35 (occurs in endosome; occurs in retromer complex) PMID:15078903; 28 more
- IL15RA (interleukin 15 receptor subunit alpha): enables, IPI with IL15 PMID:16284400; IPI with IL15 PMID:23104097
- ACSM3: enables, IPI with KLK6 PMID:32814053
- MOB1A: enables, IPI with STK38 PMID:15197186; IPI with STK38L PMID:15197186; IPI with KXD1 PMID:16189514; IPI with STK3 PMID:18362890; 36 more
- CNOT10: enables, IPI with CNOT6L (occurs in cytoplasm) PMID:17452450; IPI with CNOT6 (occurs in cytoplasm) PMID:17452450; IPI with TOB1 (occurs in nucleus) PMID:18377426; IPI with TNRC6C PMID:21981923; 11 more
- GPC3: enables, IPI with DPP4 PMID:17549790; IPI with GPC2, CDK5RAP2, GPC6 PMID:29162697; IPI with AFP PMID:39822733
- THUMPD3: enables, IPI with TRMT112 (occurs in cytoplasm) PMID:28514442; IPI with TRMT112 (occurs in cytoplasm) PMID:32296183; IPI with TRMT112 (occurs in cytoplasm) PMID:33961781; IPI with TRMT112 PMID:34669960; 3 more
- PLPP4: enables, IPI with FRMD3 PMID:32296183; IPI with GET1 PMID:32296183; IPI with MGST3 PMID:32296183; IPI with CYB5B PMID:32296183; 28 more
- DPP9: enables, IPI with NLRP1 PMID:30291141; IPI with CARD8 PMID:31525884; IPI with DNALI1 PMID:32814053; IPI with KLF11 PMID:32814053; 19 more
- MFSD12: enables, IPI with CD79A PMID:32296183; IPI with SSMEM1 PMID:32296183; IPI with TMEM14B PMID:32296183
- MYO18A: enables, IPI with APP (occurs in nucleus) PMID:21368882; IPI with HDAC7 PMID:32296183; IPI with ATXN1 PMID:32814053; IPI with GOLPH3 (occurs in Golgi apparatus) PMID:19837035; 32 more
- CCDC9: enables, IPI with TINF2 PMID:21044950; IPI with KIF1B PMID:32814053; IPI with WFS1 PMID:32814053; IPI with HTT PMID:32814053; 1 more
- DOCK3: enables, IPI with NCK1 PMID:17474147; IPI with ARHGAP5 PMID:32203420; IPI with HOXA1 PMID:32296183; IPI with PLEKHF2 PMID:32296183
- POU4F3: enables, IPI with PLA2G10 PMID:32296183; IPI with NHLRC4 PMID:32296183; IPI with GOLGA2 PMID:32296183; IPI with KRT31 PMID:32296183; 2 more
- PAK3: enables, IPI with CDC42 PMID:11157984; IPI with RHOJ PMID:32296183
- TBCA: enables, IPI with TERF2IP PMID:21044950; IPI with UniProtKB:P0DTC1-PRO_0000449645 PMID:32353859; IPI with UniProtKB:P0DTC1-PRO_0000449645 PMID:33060197
- GFM2: enables, IPI with TRIM27 PMID:25416956; IPI with VPS52 PMID:25416956; IPI with BANP PMID:25416956; IPI with TRIM9 PMID:25416956
- PTGDS: enables, IPI with ATXN1 PMID:16713569; IPI with KRTAP10-7 PMID:25416956; IPI with CYSRT1 PMID:32296183; IPI with KRTAP12-3 PMID:32296183; 7 more
- FST: enables, IPI with INHBA PMID:16198295; IPI with ANG (occurs in nucleus) PMID:17991437; IPI with DIP2A PMID:20860622; IPI with GDF11 PMID:28257634; 7 more
- SERTAD4: enables, IPI with SARS1 PMID:32814053; IPI with HSPA2 PMID:32814053; IPI with FKBP1A PMID:32814053
- TOR1A: enables, IPI with TOR1B PMID:15147511; IPI with SLC6A3 PMID:15505207; IPI with TOR1AIP2 PMID:15767459; IPI with SNAPIN PMID:18167355; 61 more
- MYO9B: enables, IPI with RHOA PMID:15644318; IPI with ARFGEF1 PMID:15644318; IPI with NCKAP1L PMID:16417406
- ATP5F1E: enables, IPI with ATP5F1D PMID:28514442; IPI with ATP5F1D PMID:32296183; IPI with AGTRAP PMID:32296183; IPI with ATP5F1D PMID:33961781
- SKAP1: enables, IPI with FYB1 PMID:16461356; IPI with FYB1 PMID:19798671; IPI with BLCAP PMID:25416956; IPI with EEIG1 PMID:25416956; 13 more
- PTPN12: enables, IPI with PSTPIP1 PMID:11971877; IPI with PDGFRB PMID:12614164; IPI with ERBB2 PMID:19167335; IPI with PDGFRB PMID:19167335; 25 more
- PTRH1: enables, IPI with FAM9B PMID:25416956; IPI with ANKRD28 PMID:32296183; IPI with LCN2 PMID:32296183; IPI with PICK1 PMID:32296183
- LGR4: enables, IPI with RSPO1 PMID:21727895; IPI with ZNRF3 PMID:22575959; IPI with RSPO1 PMID:22815884; IPI with MARCHF2 PMID:32296183
- CCDC146: enables, IPI with TNR PMID:25416956; IPI with RNF40 PMID:25416956; IPI with GMNN PMID:25416956; IPI with KRT38 PMID:25416956; 85 more
- SPMIP2: enables, IPI with CYSRT1 PMID:32296183; IPI with POLR1C PMID:32296183; IPI with ZBTB24 PMID:32296183; IPI with KLHL41 PMID:32296183; 17 more
- NFKBIL1: enables, IPI with CACTIN PMID:20829348; IPI with NME7 PMID:32296183
- ASPHD2: enables, IPI with FAM20B PMID:28514442; IPI with FAM20B PMID:33961781; IPI with FAM20B PMID:40205054
- DNA2: enables, IPI with EP300 PMID:20019387; IPI with BLM PMID:21325134
- RECQL5: enables, IPI with POLR2A PMID:18562274; IPI with POLR2A PMID:23748380
- STAP2: enables, IPI with IKBKB PMID:16365431; IPI with MYD88 PMID:16365431; IPI with PADI1 PMID:28514442; IPI with YES1 PMID:32296183; 4 more
- ZCWPW2: enables, IPI with HSF2BP PMID:32296183; IPI with PBX2 PMID:32296183
- RBM23: enables, IPI with PRMT5 PMID:22365833; IPI with SRPK2 PMID:22365833; IPI with PRMT5 PMID:23455924; IPI with SRPK2 PMID:23602568; 6 more
- CROCC: enables, IPI with CTNNB1 PMID:18086858; IPI with CCDC102B PMID:30404835; IPI with CEP44 PMID:31974111
- GALK1 (galactokinase 1): enables, IPI with PNRC2 PMID:32296183
- METAP1D: enables, IPI with PRICKLE4 PMID:33961781
- GNB5: enables, IPI with RGS11 PMID:12606627; IPI with RGS7 PMID:19376773; IPI with PFDN5 PMID:25036637; IPI with GNG7 PMID:25241761; 8 more
- NECTIN4: enables, IPI with NECTIN1 PMID:21982860; IPI with TIGIT PMID:21982860; IPI with UniProtKB:Q786F2 PMID:22048310; IPI with NECTIN1 PMID:22902367; 4 more
- FDXACB1: enables, IPI with TRAF2 PMID:25416956; IPI with ZNF250 PMID:32296183; IPI with TRAF2 PMID:32296183; IPI with ZSCAN18 PMID:32296183; 2 more
- KRTAP26-1: enables, IPI with UniProtKB:P03410 PMID:22458338; IPI with UniProtKB:P09022 (occurs in nucleus) PMID:23088713; IPI with STK16 PMID:25416956; IPI with PSMA3 PMID:25416956; 91 more
- YME1L1: enables, IPI with AFG1L PMID:26759378
- ZGPAT: enables, IPI with DHX15 PMID:19644445; IPI with CHD4 PMID:19644445; IPI with CCNDBP1 PMID:21516116; IPI with KIFC3 PMID:21516116; 112 more
- IDH1: enables, IPI with UniProtKB:P0DP23 PMID:31983428; IPI with PECAM1 PMID:32814053; IPI with PRKACA PMID:32814053; IPI with CALR PMID:32814053; 6 more
- INTS2 (integrator complex subunit 2): enables, IPI with POLR2A PMID:16239144; IPI with NCK2 PMID:32296183; IPI with CCDC57 PMID:32296183; IPI with DEF6 PMID:32296183
- PKD1L3: enables, IPI with PKD2L1 PMID:23212381
- GALP: enables, IPI with SGTA PMID:32296183; IPI with UBQLN2 PMID:32296183
- IRGM: enables, IPI with BECN1 PMID:25891078; IPI with ATG16L1 (part of defense response to Gram-negative bacterium) PMID:25891078; IPI with ATG14 PMID:25891078; IPI with AMBRA1 PMID:25891078; 1 more
- NFKBIZ: enables, IPI with UniProtKB:B1AXD8 PMID:25107474
- OAS1: enables, IPI with PRMT6 PMID:23455924; IPI with EXOC5 PMID:25416956; IPI with ACTN1 PMID:25416956; IPI with TRIM27 PMID:25416956; 12 more
- DPYSL2: enables, IPI with CYFIP1 PMID:16260607; IPI with CLN6 PMID:19235893; IPI with DPYSL4 PMID:21900206; IPI with CRMP1 PMID:21900206; 23 more
- SLC9A9: enables, IPI with RACK1 PMID:18057008; IPI with ZDHHC17 PMID:24705354
- AVIL: enables, IPI with ACTR3, ACTR2, PLCE1 PMID:29058690
- PPIP5K2: enables, IPI with POU2F1 PMID:32296183; IPI with POU6F2 PMID:32296183; IPI with SMARCC1 PMID:32296183; IPI with YWHAE PMID:36931259
- CCIN: enables, IPI with PRKN PMID:32814053; IPI with VHL PMID:32814053; IPI with HTT PMID:32814053; IPI with TARDBP PMID:32814053; 1 more
- CAPZB: enables, IPI with CFTR PMID:26618866; IPI with ACTG1 PMID:28493397; IPI with CFTR PMID:29924966; IPI with CAPZA1 (occurs in nucleus) PMID:30021884; 6 more
- ZNF317: enables, IPI with RBMY1A1 PMID:21516116; IPI with RBMY1A1 PMID:25416956; IPI with KRTAP10-9 PMID:25416956; IPI with KRT40 PMID:25416956; 17 more
- RENBP: enables, IPI with SCML1 PMID:32296183
- TNFRSF9: enables, IPI with TNFSF9 PMID:28514442; IPI with SERP1 PMID:32296183; IPI with TNFSF9 PMID:32822567; IPI with TNFSF9 PMID:33961781; 2 more
- SLC33A1: enables, IPI with CFTR PMID:35156780; IPI with CFTR PMID:36012204
- HSD17B14: enables, IPI with DDIT3 PMID:16189514; IPI with NUDT18 PMID:16189514; IPI with NTAQ1 PMID:16189514; IPI with PSMA1 PMID:19060904; 45 more
- HOMEZ (homeobox and leucine zipper encoding): enables, IPI with UniProtKB:A1L1C6 PMID:25416956; IPI with SDCBP PMID:25416956; IPI with NCK2 PMID:25416956; IPI with EIF4E2 PMID:25416956; 28 more
- AGT: enables, IPI with ACE2 PMID:10969042; IPI with ACE2 PMID:11815627; IPI with UniProtKB:P0C045 PMID:16237761; IPI with UniProtKB:P25095 PMID:18202720; 15 more
- KBTBD8: enables, IPI with CUL3 PMID:21145461; IPI with TCOF1 PMID:26399832; IPI with NOLC1 PMID:26399832; IPI with KBTBD7 PMID:28514442; 4 more
- CCNDBP1: enables, IPI with TCF3 PMID:10915743; IPI with COPS5 (occurs in nucleus) PMID:15887118; IPI with ZNF334 PMID:16189514; IPI with IMP3 PMID:19060904; 149 more
- ZNF587: enables, IPI with FSD2 PMID:25416956; IPI with PLSCR1 PMID:25416956; IPI with SPRY2 PMID:25416956; IPI with STX11 PMID:25416956; 143 more
- WDR45: enables, IPI with ATG2A PMID:20562859; IPI with ATG2B PMID:20562859; IPI with ULK1 PMID:28561066; IPI with ATG2A PMID:28561066; 6 more
- SPHK1: enables, IPI with SPHKAP (occurs in cytoplasm) PMID:12080051; IPI with FHL2 PMID:16888242; IPI with CTSB PMID:17064696; IPI with TRAF6 PMID:17124500; 5 more
- OGG1: enables, IPI with RPS3 PMID:15518571
- GPC1 (glypican 1): enables, IPI with GPR179 PMID:30282023; IPI with UniProtKB:Q8C419 PMID:30282023
- VAMP1: enables, IPI with SNAP29 PMID:25416956; IPI with STX4 PMID:25416956; IPI with KASH5 PMID:25416956; IPI with ELOVL7 PMID:32296183; 27 more
- BAZ2A (bromodomain adjacent to zinc finger domain 2A): enables, IPI with UniProtKB:Q62187 (occurs in nucleolus) PMID:11532953; IPI with NCK1 PMID:17474147; IPI with BEND3 PMID:26100909; IPI with USP21 PMID:26100909
- ARHGAP17: enables, IPI with AMOT PMID:21481793; IPI with TRIP10 PMID:25416956; IPI with UniProtKB:Q8IV35 PMID:28514442; IPI with SH3BP1 PMID:28514442; 31 more
- TMEM176A: enables, IPI with MCOLN2 PMID:25130899; IPI with KCNK5 PMID:32296183; IPI with SGPL1 PMID:32296183; IPI with CD79A PMID:32296183; 10 more
- TRA2B: enables, IPI with HNRNPA1 PMID:10749975; IPI with RBMX PMID:10749975; IPI with SRSF9 PMID:10749975; IPI with SRSF7 PMID:10749975; 30 more
- TLE4: enables, IPI with PAX2 PMID:24676634; IPI with NUP62 PMID:32296183
- ADGRE2 (adhesion G protein-coupled receptor E2): enables, IPI with CFHR1 PMID:31273197; IPI with ELOVL7 PMID:32296183; IPI with MARCHF6 PMID:32296183; IPI with KIR2DL3 PMID:32296183; 14 more
- SOX13: enables, IPI with TCF7 PMID:17218525; IPI with TCF7 PMID:20028982; IPI with HHEX PMID:20028982; IPI with CTBP2 PMID:21988832; 7 more
- SPMIP9: enables, IPI with TRIP13 PMID:16189514; IPI with RBPMS PMID:16189514; IPI with KPNA3 PMID:25416956; IPI with DAZAP2 PMID:25416956; 46 more
- CLIP1: enables, IPI with PAFAH1B1 PMID:11940666; IPI with TUBA4A PMID:16455083; IPI with MAPRE1 PMID:16455083; IPI with MAPRE1 PMID:17563362; 13 more
- USP9X: enables, IPI with NUAK1 PMID:16306228; IPI with BIRC5 PMID:16322459; IPI with HTT PMID:17500595; IPI with SMAD4 (occurs in cytoplasm) PMID:19135894; 8 more
- SUGP2: enables, IPI with GOLGA2 PMID:32296183
- SLFN12: enables, IPI with PDE3A PMID:31420216; IPI with SPTLC1 PMID:32814053; IPI with PRPF40A PMID:32814053; IPI with AGT PMID:32814053; 13 more
- ADH1C: enables, IPI with ADH1B PMID:28514442; IPI with ADH1B PMID:33961781
- MGAT4B: enables, IPI with APPBP2 PMID:32296183; IPI with OPTN PMID:32814053; IPI with SLC35A3 PMID:34981577
- ADGRL1: enables, IPI with CACNA1A PMID:21078624
- ATP6V0C: enables, IPI with CERS2 PMID:11543633; IPI with UniProtKB:P0CK45 PMID:1334459; IPI with ATP6AP2 PMID:20093472; IPI with CERS2 PMID:21988832; 54 more
- USP46: enables, IPI with WDR48 PMID:19075014; IPI with WDR20 PMID:19615732; IPI with WDR20 PMID:20147737; IPI with WDR20 PMID:32296183; 4 more
- ENTPD3: enables, IPI with SYNE4 PMID:25416956; IPI with LEUTX PMID:32296183; IPI with MUC1 PMID:32296183; IPI with STX2 PMID:32296183; 11 more
- CNPY3: enables, IPI with SLITRK4 PMID:28514442; IPI with CLDN5 PMID:32296183; IPI with KCNJ6 PMID:32296183; IPI with FAM209A PMID:32296183; 9 more
- WNT3: enables, IPI with FZD7 PMID:18313787; IPI with FZD7 PMID:21314951; IPI with AFM PMID:26902720; IPI with UniProtKB:Q61091 PMID:31036956
- MARCHF6-DT: enables, IPI with PARP1 PMID:35219381; IPI with KLHL15 PMID:35219381
- IFT20: enables, IPI with KXD1 PMID:16189514; IPI with ABI2 PMID:16189514; IPI with EXOC7 PMID:16189514; IPI with TRIP11 PMID:19112494; 78 more
- GLUD2: enables, IPI with GLUD1 PMID:28514442; IPI with GLUD1 PMID:33961781
- DDX18: enables, IPI with NOL8 PMID:16963496
- MEX3C: enables, IPI with YWHAE PMID:22863774; IPI with USP7 PMID:22863774; IPI with YWHAE PMID:36931259; IPI with RUNX3 PMID:38424632
- IFI30: enables, IPI with NOTCH2NLA PMID:25416956; IPI with KRTAP4-12 PMID:25416956; IPI with TGM1 PMID:32296183
- OLFM3: enables, IPI with MYOC PMID:12019210; IPI with GLRX3 PMID:25416956; IPI with ADAMTSL4 PMID:25416956; IPI with STUB1 PMID:25416956; 5 more
- CLP1: enables, IPI with FGF16 PMID:32296183; IPI with YJU2B PMID:32296183; IPI with PCMT1 PMID:32296183; IPI with PSMB5 PMID:32296183; 11 more
- NUCB2: enables, IPI with GADD45A PMID:21988832; IPI with NUCB1 PMID:33961781
- RFLNA: enables, IPI with FLNA PMID:25416956; IPI with FLNA PMID:32296183
- PRAM1: enables, IPI with RNF32 PMID:21163940; IPI with TRIM27 PMID:25416956; IPI with FXR2 PMID:25416956; IPI with CCDC57 PMID:25416956; 21 more
- PTP4A2 (protein tyrosine phosphatase 4A2): enables, IPI with CNNM1 PMID:28330616; IPI with CNNM1 PMID:32296183; IPI with CNNM1 PMID:33961781
- TSPAN16: enables, IPI with CADM4 PMID:33961781
- LRP10: enables, IPI with NOTO PMID:32296183; IPI with SMIM1 PMID:32296183; IPI with MGST3 PMID:32296183; IPI with GJB5 PMID:32296183; 17 more
- KLHDC3 (kelch domain containing 3): enables, IPI with SORCS1 PMID:12482870; IPI with CUL2 PMID:21145461; IPI with CUL2 PMID:28514442; IPI with CUL2 PMID:33961781; 1 more
- WFDC12: enables, IPI with SGTA PMID:32296183; IPI with ASPH PMID:32296183; IPI with SLC39A7 PMID:32296183; IPI with SGTB PMID:32296183; 2 more
- SCN3B: enables, IPI with SFXN3 PMID:28514442; IPI with ARV1 PMID:28514442; IPI with TMEM120B PMID:32296183; IPI with UniProtKB:A5PKU2 PMID:32296183; 106 more
- PTP4A3: enables, IPI with TERF2IP PMID:23178297
- MED23: enables, IPI with MED13 PMID:12421765; IPI with COPS2 PMID:17438371; IPI with UniProtKB:P28033 PMID:20111005; IPI with MED14 PMID:24882805; 12 more
- NUDT3: enables, IPI with DDIT4L PMID:32296183
- VPS53: enables, IPI with VPS52 PMID:15878329; IPI with VPS51 PMID:20685960; IPI with VPS50 PMID:25799061; IPI with VPS54 PMID:25799061; 4 more
- PTN: enables, IPI with PTPRZ1 PMID:10706604; IPI with PTPRZ1, CTNNB1 PMID:10706604; IPI with PTPRZ1 PMID:19141530; IPI with ITGB3 PMID:21344482; 6 more
- CTLA4: enables, IPI with CD86 PMID:11279501; IPI with CD80 PMID:11279502; IPI with CD80 PMID:20587542; IPI with CD80 PMID:21982860; 15 more
- CLDN10: enables, IPI with PEX12 PMID:32296183; IPI with OPRM1 PMID:32296183; IPI with HSD17B13 PMID:32296183; IPI with CISD2 PMID:32296183; 26 more
- RASSF8: enables, IPI with FRMD6 PMID:16189514; IPI with ZBTB2 PMID:28514442; IPI with PPP1R13B PMID:28514442; IPI with TXLNA PMID:32296183; 9 more
- RNF25: enables, IPI with NKD2 PMID:18757723; IPI with UBE2D1 PMID:19549727; IPI with UBE2E1 PMID:19549727; IPI with UBE2D3 PMID:19549727; 31 more
- AGR3: enables, IPI with DAG1 PMID:12592373; IPI with UBQLN1 PMID:21516116; IPI with SGTA PMID:25416956; IPI with ERLIN1 PMID:25416956; 28 more
- DPH3: enables, IPI with SERGEF PMID:14980502; IPI with PIH1D2 PMID:25416956; IPI with SERGEF PMID:28514442; IPI with UniProtKB:Q6FHY5 PMID:32296183; 4 more
- CHCHD1: enables, IPI with UniProtKB:P04618 PMID:22190034; IPI with MESD PMID:32296183; IPI with SDCBP2 PMID:32296183
- UBE2S: enables, IPI with ANAPC2 PMID:23708001; IPI with VHL PMID:32814053; IPI with GNB2 PMID:32814053
- PTPDC1: enables, IPI with MAPK1 PMID:32296183; IPI with CRKL PMID:32296183; IPI with TEX11 PMID:32296183; IPI with MID2 PMID:32296183; 1 more
- COPS4 (COP9 signalosome subunit 4): enables, IPI with BRME1 PMID:16189514; IPI with USHBP1 PMID:16189514; IPI with COPS6 PMID:19615732; IPI with FOS PMID:20195357; 19 more
- ITIH1: enables, IPI with AMBP PMID:16873769; IPI with AMBP PMID:20463016; IPI with TNFAIP6 PMID:26468290
- RPS28: enables, IPI with CCNDBP1 PMID:25416956; IPI with KRTAP2-3 PMID:25416956; IPI with KRTAP10-7 PMID:25416956; IPI with KRTAP10-8 PMID:25416956; 3 more
- ACAD8: enables, IPI with VSTM2A PMID:33961781
- FOXB1: enables, IPI with TRIM27 PMID:25416956; IPI with KRTAP10-8 PMID:25416956; IPI with KRT31 PMID:25416956; IPI with KRT40 PMID:25416956; 1 more
- PPP1CC: enables, IPI with PPP1R2 PMID:10807923; IPI with PPP1R8 PMID:11739654; IPI with PPP1R2 PMID:12761178; IPI with ZFYVE9 PMID:15231748; 107 more
- OXSR1: enables, IPI with SLC12A2 PMID:16669787; IPI with WNK1 PMID:16832045; IPI with SLC12A2 PMID:17721439; IPI with WNK4 PMID:17721439; 11 more
- UBTFL1: enables, IPI with FSD2 PMID:32296183; IPI with GOLGA6L9 PMID:32296183; IPI with NOTO PMID:32296183; IPI with ZBTB7B PMID:32296183; 21 more
- ZNF502: enables, IPI with TRAF1 PMID:25416956; IPI with UniProtKB:P0DOE7 PMID:25556234; IPI with UniProtKB:P0DOE7 (occurs in host cell nucleus) PMID:25556234; IPI with TRAF1 PMID:31515488; 1 more
- CCDC51: enables, IPI with ABCB8 (occurs in mitochondrion) PMID:31435016; IPI with SCAND1 PMID:32296183; IPI with MUL1 PMID:40105103
- CCL24: enables, IPI with CXCL11 PMID:28381538; IPI with CCL5 PMID:28381538; IPI with GRID2IP PMID:36115835; IPI with MPDZ PMID:36115835; 16 more
- JAZF1: enables, IPI with NR2C2 (occurs in nucleus) PMID:15302918; IPI with FAM9B PMID:32296183; IPI with NR2C2 (occurs in nucleus) PMID:33961781; IPI with NR2C2 (occurs in nucleus) PMID:35016035
- HTN3: enables, IPI with UniProtKB:P95493 PMID:23499434; IPI with HSPA8 PMID:26775844; IPI with DNAJB11 PMID:32296183
- NTN3: enables, IPI with DRAXIN PMID:26190107
- ZNF75A (zinc finger protein 75A): enables, IPI with SPANXN2 PMID:32296183
- ABHD5: enables, IPI with PCNX2 PMID:32296183; IPI with GET1 PMID:32296183; IPI with TPD52L2 PMID:32296183; IPI with PLIN3 PMID:32296183; 16 more
- RNF144B: enables, IPI with LCMT2 PMID:12853982; IPI with UBE2L6 PMID:16427630; IPI with UBE2L6 PMID:19549727; IPI with UBE2L6 PMID:19690564; 2 more
- MICOS10 (mitochondrial contact site and cristae organizing system subunit 10): enables, IPI with IMMT PMID:25764979; IPI with APOOL PMID:25764979; IPI with APOO PMID:25764979; IPI with ARMC1 PMID:31644573; 3 more
- C0HM83: enables, IPI with IMMT PMID:36127429
- TXNL4A: enables, IPI with CD2BP2 PMID:15840814; IPI with PRPF6 PMID:16723661; IPI with ERBB4 PMID:20858735; IPI with EXOC5 PMID:25416956; 8 more
- CYP3A5: enables, IPI with HTT PMID:32814053
- SPINT1: enables, IPI with HGFAC PMID:15713485; IPI with CLDN11 PMID:32296183; IPI with UPK1B PMID:32296183; IPI with VAMP5 PMID:32296183; 16 more
- PRPF40A: enables, IPI with HTT PMID:15383276; IPI with CHD3 PMID:15383276; IPI with HTT PMID:17161366; IPI with HTT PMID:17500595; 148 more
- TSPY10: enables, IPI with CDC7 PMID:32296183; IPI with DPY30 PMID:32296183
- PSMB3: enables, IPI with PSMB1 PMID:14733938; IPI with PSMB5 PMID:14733938; IPI with PSMB10 PMID:14733938; IPI with PSMB2 PMID:14733938; 37 more
- DENND10: enables, IPI with CCDC93 PMID:33961781; IPI with CCDC93 PMID:35271311; IPI with CCDC93 PMID:37172566; IPI with CCDC93 PMID:40205054
- HID1: enables, IPI with INPPL1 PMID:20368287; IPI with CSDE1 PMID:25416956; IPI with CSDE1 PMID:32296183; IPI with EHHADH PMID:32296183; 8 more
- TRIM24: enables, IPI with TP53 PMID:19556538; IPI with AR PMID:19909775; IPI with ESR1 PMID:21164480; IPI with ESR1 PMID:21182203; 4 more
- KLKB1: enables, IPI with SERPINA5 PMID:2844223; IPI with UniProtKB:C9J082 PMID:32814053; IPI with PSMD9 PMID:32814053; IPI with NME4 PMID:32814053; 8 more
- PYCR2: enables, IPI with LTO1 PMID:24930674
- MAP3K2: enables, IPI with SFN PMID:15778465; IPI with STUB1 PMID:20588253; IPI with MAP2K5 PMID:21988832; IPI with SFN PMID:26496610; 10 more
- HLA-F: enables, IPI with CALR PMID:10605026; IPI with LILRB2 PMID:11169396; IPI with LILRB1 PMID:11169396; IPI with HLA-E PMID:20483783; 10 more
- SLC26A3: enables, IPI with NHERF2 PMID:12369822; IPI with NHERF4 PMID:22627094; IPI with GRID2IP PMID:36115835; IPI with MPDZ PMID:36115835; 18 more
- SPSB4: enables, IPI with ELOC PMID:15601820; IPI with ELOC PMID:19159283; IPI with PAWR PMID:20561531; IPI with NOS2 PMID:21199876; 6 more
- SLC35G2: enables, IPI with DSCC1 PMID:28514442; IPI with AQP6 PMID:32296183; IPI with SLC10A6 PMID:32296183; IPI with FAM209A PMID:32296183; 2 more
- PACSIN1: enables, IPI with PACSIN2 PMID:16189514; IPI with FASLG PMID:16318909; IPI with HTT PMID:17161366; IPI with HTT PMID:17500595; 25 more
- COIL: enables, IPI with ATXN1 PMID:12757932; IPI with ATXN1 (occurs in nucleoplasm) PMID:12757932; IPI with ANKS1B PMID:15862129; IPI with AK6 (occurs in Cajal body) PMID:16079131; 61 more
- GPANK1: enables, IPI with LZTS2 PMID:21516116; IPI with TRIM27 PMID:25416956; IPI with TRIM23 PMID:25416956; IPI with GOLGA2 PMID:25416956; 92 more
- VHLL: enables, IPI with DAZAP2 PMID:25416956; IPI with RBPMS PMID:25416956; IPI with VENTX PMID:32296183; IPI with VAC14 PMID:32296183; 2 more
- BECN1: enables, IPI with NCKAP1L PMID:16417406; IPI with BCL2 PMID:17446862; IPI with BCL2L1 PMID:17446862; IPI with BCL2L1 PMID:17659302; 171 more
- TMEM109: enables, IPI with MGST3 PMID:32296183; IPI with SPINT1 PMID:32296183; IPI with AQP9 PMID:32296183; IPI with STOM PMID:32296183; 11 more
- SLC34A3: enables, IPI with CLRN1 PMID:32296183; IPI with GPX8 PMID:32296183; IPI with TMEM234 PMID:32296183; IPI with TMEM167B PMID:32296183
- PEMT: enables, IPI with STOM PMID:32296183; IPI with AQP6 PMID:32296183
- CST5: enables, IPI with CTSB PMID:8083219; IPI with UniProtKB:P25326 PMID:8083219; IPI with UniProtKB:Q10991 PMID:8083219; IPI with UniProtKB:Q3T0I2 PMID:8083219
- SQSTM1: enables, IPI with PRKCI PMID:14676191; IPI with MAP1LC3B PMID:16169070; IPI with RAD23A PMID:16189514; IPI with GABARAPL2 PMID:16189514; 153 more
- RHOBTB1: enables, IPI with PRKN PMID:32814053; IPI with PRKCA PMID:32814053; IPI with YWHAG PMID:32814053; IPI with SETDB1 PMID:32814053; 2 more
- NAPB: enables, IPI with STX6 PMID:21516116; IPI with STX1A PMID:24722188; IPI with SNAP23 PMID:25416956; IPI with STX16 PMID:25416956; 36 more
- PCID2: enables, IPI with SEM1 PMID:22343721; IPI with CETN3, MCM3AP, CETN2, ENY2 PMID:23591820; IPI with IKZF3 PMID:25416956; IPI with SEM1 PMID:32296183; 2 more
- TIMM21: enables, IPI with TIMM23 (occurs in mitochondrion) PMID:23260140; IPI with MT-CO1 (occurs in mitochondrion) PMID:23260140; IPI with COA3 PMID:26321642; IPI with UBQLN2 PMID:32296183
- COL4A3 (collagen type IV alpha 3 chain): enables, IPI with CERT1 PMID:10212244; IPI with ITGB3 PMID:12682293
- NXF3 (nuclear RNA export factor 3): enables, IPI with XPO1 PMID:11545741; IPI with NUP214 PMID:11545741; IPI with AGFG1 PMID:11545741; IPI with NXT2 PMID:16189514; 14 more
- ACKR2 (atypical chemokine receptor 2): enables, IPI with MS4A1 PMID:32296183; IPI with GJA8 PMID:32296183; IPI with EFNA5 PMID:32296183; IPI with NIPAL4 PMID:32296183; 3 more
- TRAM1: enables, IPI with BCAP31 (occurs in endoplasmic reticulum) PMID:18555783; IPI with SEC61B PMID:19121997; IPI with GUCA2A PMID:32296183
- HAUS2: enables, IPI with HAUS6 PMID:19369198; IPI with HAUS6 PMID:20360068; IPI with HAUS6 PMID:24981860; IPI with HAUS6 PMID:25173975; 3 more
